Organism: Mus musculus
Source: PathWhiz, Enrichment Map gene sets
Note: members projected from human orthologs

Genes (6):
- Abcb1a (ATP-binding cassette, sub-family B member 1A)
- Cyp2c50 (cytochrome P450, family 2, subfamily c, polypeptide 50)
- Cyp2d22 (cytochrome P450, family 2, subfamily d, polypeptide 22)
- Cyp3a16 (cytochrome P450, family 3, subfamily a, polypeptide 16)
- Slc6a2 (solute carrier family 6 (neurotransmitter transporter, noradrenalin), member 2)
- Slc6a4 (solute carrier family 6 (neurotransmitter transporter, serotonin), member 4)

Pathway: Venlafaxine Metabolism Pathway
Identifier: PW000612
